right atrial isomerism
Mus musculus (genes given as human orthologs), Harmonizome dataset MPO Gene-Phenotype Associations

Right atrial isomerism is characterized by bilateral triangular, morphologically right atrial, appendages, both joining the atrial chamber along a broad front with internal terminal crest. (Human Phenotype Ontology, HP_0011536)

Link: http://www.informatics.jax.org/searches/Phat.cgi?id=MP:0006061
Set type: phenotype
Association: gene-phenotype associations from phenotyping studies of knockout mice
Measurement: association by various assays depending on phenotype

Genes (11):
- ACVR2B (activin A receptor type 2B)
- ANKS6 (ankyrin repeat and sterile alpha motif domain containing 6)
- CCDC39 (coiled-coil domain 39 molecular ruler complex subunit)
- CITED2 (Cbp/p300 interacting transactivator with ED-rich tail 2)
- DNAAF4 (dynein axonemal assembly factor 4)
- DNAH11 (dynein axonemal heavy chain 11)
- DNAH5 (dynein axonemal heavy chain 5)
- MEGF8 (multiple EGF like domains 8)
- NODAL (nodal growth differentiation factor)
- PITX2 (paired like homeodomain 2)
- TBC1D32 (TBC1 domain family member 32)
